positive regulation of toll-like receptor 3 signaling pathway
Homo sapiens, miEAA, miRPathDB GO Biological process mature

microRNAs (2):
hsa-miR-1-3p, hsa-miR-106a-5p
